# Pili torti

Organism: Homo sapiens
Source: Human Phenotype Ontology gene annotations

Pili (from Latin pilus, hair) torti (from Latin tortus, twisted) refers to short and brittle hairs that appear flattened and twisted when viewed through a microscope.

Genes with this phenotype in their diseases (18):
- ASL (argininosuccinate lyase): Argininosuccinic aciduria (ORPHA:23, occasional)
- ATP7A (ATPase copper transporting alpha): occipital horn syndrome (OMIM:304150, 4/4)
- BCS1L (BCS1 ubiquinol-cytochrome c reductase complex chaperone): Björnstad syndrome (ORPHA:123, very frequent); Bjornstad syndrome (OMIM:262000, 5/5)
- CDH3 (cadherin 3): congenital hypotrichosis with juvenile macular dystrophy (OMIM:601553, 12/12); Hypotrichosis with juvenile macular degeneration (ORPHA:1573, frequent)
- DSG4 (desmoglein 4): hypotrichosis 6 (OMIM:607903, occasional)
- ERCC2 (ERCC excision repair 2, TFIIH core complex helicase subunit): trichothiodystrophy 1, photosensitive (OMIM:601675, 11/11)
- HEPHL1 (hephaestin like 1): pili torti-developmental delay-neurological abnormalities syndrome (OMIM:261990, 1/1)
- KRT85 (keratin 85): ectodermal dysplasia 4, hair/nail type (OMIM:602032)
- LMNA (lamin A/C): Atypical Werner syndrome (ORPHA:79474, very frequent)
- NECTIN1 (nectin cell adhesion molecule 1): cleft lip/palate-ectodermal dysplasia syndrome (OMIM:225060, 1/1); Cleft lip/palate-ectodermal dysplasia syndrome (ORPHA:3253, frequent)
- NECTIN4 (nectin cell adhesion molecule 4): ectodermal dysplasia-syndactyly syndrome 1 (OMIM:613573, 5/5)
- PEX1 (peroxisomal biogenesis factor 1): Deafness-enamel hypoplasia-nail defects syndrome (ORPHA:3220, very frequent)
- PEX6 (peroxisomal biogenesis factor 6): Deafness-enamel hypoplasia-nail defects syndrome (ORPHA:3220, very frequent)
- PORCN (porcupine O-acyltransferase): Focal dermal hypoplasia (ORPHA:2092, occasional)
- SPINK5 (serine peptidase inhibitor Kazal type 5): Netherton syndrome (OMIM:256500, 1/1); Netherton syndrome (ORPHA:634, frequent)
- ST14 (ST14 transmembrane serine protease matriptase): autosomal recessive congenital ichthyosis 11 (OMIM:602400, 3/3)
- TP63 (tumor protein p63): ankyloblepharon-ectodermal defects-cleft lip/palate syndrome (OMIM:106260, 3/3)
- WRN (WRN RecQ like helicase): Werner syndrome (ORPHA:902, very frequent)

Identifier: HP:0003777
Synonyms: Flattened and twisted hair
Parent terms: is a Abnormal hairshaft morphology
